Organism: Homo sapiens
Source: ChEA3 tissue library, circulatory
Content: genes co-expressed with the factor in samples of this tissue

Co-expressed genes (300):
FAM174B, GIPC2, HOXA10, TRIM5, HOXA11, GATA3, LIX1L, IGF2BP1, CMIP, SOX12, HOXA9, FLI1, BRD3, HOXD8, MYRIP, C17orf58, ST3GAL2, LPCAT2, FAM78A, RUNX1T1, ZCCHC3, MEX3A, TGIF2, PRICKLE1, MAPRE2,
JAG2, CCNJ, NXN, EMCN, PTCHD4, TMC7, HOXD4, HHEX, RCC2, ADAMTS18, DEDD, LDB2, PCBP2, ZNRF1, NR2F2, WWTR1, RPL7P19, SNX22, EEF1A1P17, MANSC1, SHROOM2, PIK3C2B, NFATC1, PBX2, NHSL2,
AGBL5, ALDH1A2, PURG, HOXA3, SOX4, F11R, ELK3, TAMALIN, TSPAN18, RP11-574K11.31, RAB3D, PRCP, TLE3, MKNK2, SHE, HIP1, RFK, WSCD1, EIF4A1P4, KLHL4, HOXA6, CAVIN2, ICA1, RGS12, NOS3,
ADCY4, HOXA2, CYYR1, SNN, PROCR, CEP68, PYURF, CALCRL, GFOD1, UBE2R2, HNRNPA0, TRAF7, NUDT17, HOXA7, MARCKSL1, KLHL13, EPHB4, GATA2, NEIL1, NRG1, NYNRIN, CPNE5, NOL4L, ERG, SELENON,
OSBP2, KSR2, SH2B3, SLAIN1, MYO5C, TIE1, DUSP18, RNASE1, RP11-468E2.2, TSPYL3, SOX18, CLEC1A, EEF1A1P10, CPPED1, HOMER3, YY1, ZNF521, CLEC14A, BEND7, SLC5A10, HOXA4, TP53INP1, FIGNL2, MSI1, EFCC1,
CCDC88C, EEF1A1P24, TCF3, SKAP2, SNCA, EPAS1, C1orf226, ADAMTS7P1, BCAM, DNMT3A, GDPD5, TSPAN5, SERPINB9, CPLX1, INPP5D, RP11-183G22.1, TAL1, SALL4, POU6F1, ARAP3, ZNF423, WWC3, CASKIN1, AC009336.19, RP11-468E2.4,
REC8, ZNF467, RPL5P23, KIF26A, USHBP1, NPR1, TMSB4XP4, HOXA10-HOXA9, EEF1A1P13, PRPSAP1, GRIK5, RHOJ, PRXL2A, RPL12P38, PHC1, NUDT14, CRACDL, DMTN, GPR146, TBX1, C1QTNF5, DEGS2, SEMA6C, CCNJL, KCTD12,
VGLL4, MYEF2, BFSP1, ITGB4, FAM43A, MDK, ANKRD55, MAP3K11, RP11-159H3.1, ZNF22, LYL1, GOLPH3L, MAZ, AIF1L, TMCC3, TMEM38A, ZNF362, EEF1A1P4, FGD5, ADGRG6, ATF6, EBF4, TSPAN11, MALL, EPHB2,
TOX, ZBTB46, ZSCAN16, ZNF608, AQP5, ZBTB18, ERC2, ORAI2, ZNF496, CASP10, MEX3D, EEF1A1P12, CDH24, DDB2, LBR, DLL1, RPS4XP22, RPL5P9, HOXB7, AC016894.1, EIF4BP7, INKA1, MDFI, SOX7, MTUS1,
MID2, FOXC1, DAB2IP, ANKRD13B, FAM74A4, TLE2, MMRN2, TOB2, TIPE1, PCDH19, ZBED3, TCN2, SLITRK1, FCGRT, EEF1A1P29, SHANK3, MTA1, ANP32A, BRD4, NOP53, ZMAT3, GIMAP1, RPL12P15, ARVCF, EEF1A1P22,
CADM4, HHIP, NINL, HS3ST1, RPL29P12, GDE1, SHC2, RPSAP29, TFPI, RTL10, ARK2C, GPR162, GDF3, LATS2, CTD-2576F9.1, EEF1A1P9, RPL13P12, SIPA1, FAM124B, AP000281.1, CRTAC1, DYRK1B, ZNF358, DNAJB5P1, ZNF711,
ZBTB39, METTL9, NRP2, CCM2L, CASP2, RPL7P26, RP11-296A18.5, RPL36A-HNRNPH2, MARCKS, AC008686.1, RPS15AP5, BMP6, AC015688.3, ZNF764, ST8SIA6, PPM1D, STAP2, PARVB, PECAM1, SOX13, WDR45BP1, LDLRAD3, SLC6A6, GS1-184P14.2, THEM6

Transcription factor: HOXA5 (homeobox A5)
